microRNA set: JPT1
Species: Homo sapiens
Database: miEAA, miRTarBase mature

microRNAs (5):
- hsa-miR-106b-5p
- hsa-miR-132-3p
- hsa-miR-17-5p
- hsa-miR-3187-3p
- hsa-miR-375-3p
